# desmosterolosis

Organism: Rattus norvegicus
Source: Rat Genome Database disease ontology annotations
Evidence codes: ISO sequence orthology; ISS sequence or structural similarity

A lipid metabolism disorder characterized by multiple congenital anomalies, developmental delay, intellectual disability, and elevated levels of the cholesterol precursor desmosterol that has material basis in homozygous or compound heterozygous mutation in the DHCR24 gene on chromosome 1p32.

Genes annotated directly (1):
- Dhcr24 (24-dehydrocholesterol reductase): ISO from OMIM; ISO from ClinVar PMID:11519011; ISO from CTD PMID:16410790; 1 more

Identifier: DOID:0070654
Synonyms: DHCR24-related condition
Parent terms: is a autosomal recessive disease; is a syndromic intellectual disability; is a lipid metabolism disorder; is a Multiple Abnormalities
